Phenotype: determination of intestine left/right asymmetry
Species: Danio rerio
Database: ZFIN single-gene phenotypes, by affected structure or process
Description: Determination of the asymmetric location of the intestine loops with respect to the left and right halves of the organism.
Identifier: GO:0071908
Parent terms: is a determination of digestive tract left/right asymmetry
Aspect: biological process

Genes whose perturbation gives this phenotype (10):
- cc2d1a (coiled-coil and C2 domain containing 1A): (disrupted) WT + TALEN1-cc2d1a ZDB-PUB-201120-142
- hand2 (heart and neural crest derivatives expressed 2): (disrupted) hand2<s40/s40> ZDB-PUB-100719-51; (disrupted) hand2<c99/c99> ZDB-PUB-100719-51
- ikzf5 (IKAROS family zinc finger 5): (decreased process quality) WT + MO1-ikzf5 ZDB-PUB-130405-6; (decreased process quality) WT + MO1-ikzf5 + MO4-tp53 ZDB-PUB-130405-6; (process quality) WT + MO3-ikzf5 ZDB-PUB-130405-6; 3 more
- klf8 (KLF transcription factor 8): (arrested) AB + MO2-klf8 ZDB-PUB-170720-15; (process quality) AB + MO2-klf8 ZDB-PUB-170720-15; (arrested) AB + MO1-klf8 ZDB-PUB-170720-15; 1 more
- mcamb (melanoma cell adhesion molecule b): (decreased occurrence) TU + MO3-mcamb ZDB-PUB-170608-5
- rargb (retinoic acid receptor, gamma b): (disrupted) WT + MO1-rargb ZDB-PUB-120928-22
- rfx2 (regulatory factor X, 2 (influences HLA class II expression)): (decreased process quality) WT + MO2-rfx2 ZDB-PUB-120112-1
- spaw (southpaw): (process quality) spaw<s457/s457> ZDB-PUB-140808-4; (disrupted) pd24Tg + MO1-spaw ZDB-PUB-100719-51
- tspan4a (tetraspanin 4a): (decreased occurrence) tspan4a<tsu2cd/tsu2cd> ZDB-PUB-190803-9
- tspan6 (tetraspanin 6): (decreased occurrence) tspan6<tsu10ci/tsu10ci> ZDB-PUB-190803-9
